# Gnathostomata

Organism: Gallus gallus
Source: miEAA, MirGeneDB node family precursor

microRNAs (5):
- gga-mir-1306
- gga-mir-1388a
- gga-mir-214
- gga-mir-2188
- gga-mir-32
